Gene list: Hereditary thrombophilia due to congenital antithrombin deficiency ORPHA:82
Species: Homo sapiens
Database: Enrichr library Orphanet Augmented 2021
Set type: genes associated with a disease
Resource: http://www.orphadata.org/

Genes (101):
- CPB2 (carboxypeptidase B2)
- OTC (ornithine transcarbamylase)
- HPX (hemopexin)
- HPD (4-hydroxyphenylpyruvate dioxygenase)
- RTP3 (receptor transporter protein 3)
- F7 (coagulation factor VII)
- ITIH3 (inter-alpha-trypsin inhibitor heavy chain 3)
- AKR1C4 (aldo-keto reductase family 1 member C4)
- APOC3 (apolipoprotein C3)
- SERPINA6 (serpin family A member 6)
- UGT1A4 (UDP glucuronosyltransferase family 1 member A4)
- ITIH1 (inter-alpha-trypsin inhibitor heavy chain 1)
- IGFBP1 (insulin like growth factor binding protein 1)
- OR10J6P (olfactory receptor family 10 subfamily J member 6 pseudogene)
- SLC22A7 (solute carrier family 22 member 7)
- DIO1 (iodothyronine deiodinase 1)
- PROC (protein C, inactivator of coagulation factors Va and VIIIa)
- CRYAA (crystallin alpha A)
- OIT3 (oncoprotein induced transcript 3)
- PAH (phenylalanine hydroxylase)
- TM4SF5 (transmembrane 4 L six family member 5)
- FABP1 (fatty acid binding protein 1)
- ABCG8 (ATP binding cassette subfamily G member 8)
- CFHR2 (complement factor H related 2)
- HAO2 (hydroxyacid oxidase 2)
- CFHR4 (complement factor H related 4)
- SAA4 (serum amyloid A4, constitutive)
- HAO1 (hydroxyacid oxidase 1)
- APCS (amyloid P component, serum)
- MAT1A (methionine adenosyltransferase 1A)
- HPR (haptoglobin-related protein)
- AGXT (alanine--glyoxylate aminotransferase)
- UROC1 (urocanate hydratase 1)
- C3P1 (complement 3 precursor pseudogene)
- F9 (coagulation factor IX)
- MBL2 (mannose binding lectin 2)
- HABP2 (hyaluronan binding protein 2)
- CYP7A1 (cytochrome P450 family 7 subfamily A member 1)
- SLC17A1 (solute carrier family 17 member 1)
- AFM (afamin)
- ORM2 (orosomucoid 2)
- PLA2G12B (phospholipase A2 group XIIB)
- SERPINA4 (serpin family A member 4)
- PON1 (paraoxonase 1)
- SULT2A1 (sulfotransferase family 2A member 1)
- GC (GC vitamin D binding protein)
- APOB (apolipoprotein B)
- NAT8 (N-acetyltransferase 8 (putative))
- PLG (plasminogen)
- SERPINC1 (serpin family C member 1)
- FGA (fibrinogen alpha chain)
- SLCO1B1 (solute carrier organic anion transporter family member 1B1)
- BAAT (bile acid-CoA:amino acid N-acyltransferase)
- ACOT12 (acyl-CoA thioesterase 12)
- SMUG1P1 (single-strand-selective monofunctional uracil-DNA glycosylase 1 pseudogene 1)
- PRODH2 (proline dehydrogenase 2)
- AMBP (alpha-1-microglobulin/bikunin precursor)
- TAT (tyrosine aminotransferase)
- CFHR5 (complement factor H related 5)
- ALB (albumin)
- FGB (fibrinogen beta chain)
- APOA5 (apolipoprotein A5)
- FETUB (fetuin B)
- SLC22A10 (solute carrier family 22 member 10 (gene/pseudogene))
- NR0B2 (nuclear receptor subfamily 0 group B member 2)
- ITIH2 (inter-alpha-trypsin inhibitor heavy chain 2)
- APOA1 (apolipoprotein A1)
- CCND2P1 (cyclin D2 pseudogene 1)
- ORM1 (orosomucoid 1)
- DPYS (dihydropyrimidinase)
- AHSG (alpha 2-HS glycoprotein)
- SLC25A47 (solute carrier family 25 member 47)
- SMLR1 (small leucine rich protein 1)
- C9 (complement C9)
- KNG1 (kininogen 1)
- ANGPTL8 (angiopoietin like 8)
- FGL1 (fibrinogen like 1)
- LBP (lipopolysaccharide binding protein)
- UGT2B4 (UDP glucuronosyltransferase family 2 member B4)
- UGT2B10 (UDP glucuronosyltransferase family 2 member B10)
- NR1H4 (nuclear receptor subfamily 1 group H member 4)
- F2 (coagulation factor II, thrombin)
- F11 (coagulation factor XI)
- C8B (complement C8 beta chain)
- APOH (apolipoprotein H)
- SERPINA7 (serpin family A member 7)
- F13B (coagulation factor XIII B chain)
- UGT2B27P (UDP glucuronosyltransferase family 2 member B27, pseudogene)
- C8A (complement C8 alpha chain)
- PROZ (protein Z, vitamin K dependent plasma glycoprotein)
- SERPINA11 (serpin family A member 11)
- CPN1 (carboxypeptidase N subunit 1)
- VTN (vitronectin)
- APOA2 (apolipoprotein A2)
- CRP (C-reactive protein)
- TTR (transthyretin)
- SLC2A2 (solute carrier family 2 member 2)
- FGG (fibrinogen gamma chain)
- AGXT2 (alanine--glyoxylate aminotransferase 2)
- INHBC (inhibin subunit beta C)
- SLC17A2 (solute carrier family 17 member 2)
